# Eisosome

Organism: Homo sapiens
Source: Enrichr library Jensen COMPARTMENTS
Set type: proteins located in a subcellular compartment
Resource: http://compartments.jensenlab.org/

Genes (24):
AMPH, ARFIP2, CLTB, EML1, FES, FLNC, FMN1, KHDRBS3, LIN9, LSP1, MAP2K1, MSRB2, PDPK1, PDXK, SERPINB5, SGK1, SH3GL1, SIRT2, SPTLC1, TRIP10, TSPAN4, VPS4A, WAS, XRN1
